Organism: Escherichia coli K-12
Source: Gene Ontology annotations
Aspect: molecular function
Evidence codes: IBA biological aspect of ancestor; IDA direct assay; IEA electronic annotation

Genes annotated directly (2):
- mazG (nucleoside triphosphate pyrophosphohydrolase): enables, IEA
- ycaO (ribosomal protein S12 methylthiotransferase accessory factor YcaO): enables, IDA PMID:25129028; IBA

Shown not to apply (1):
- mutT: enables, IDA PMID:10373420

GO term: ATP diphosphatase activity
Catalysis of the reaction: ATP + H2O = AMP + H+ + diphosphate.
Identifier: GO:0047693
Synonyms: adenosine triphosphate pyrophosphatase activity; ATP diphosphohydrolase (diphosphate-forming); ATP pyrophosphatase activity
Parent terms: is a nucleoside triphosphate diphosphatase activity
